microRNA set: lysophosphatidic acid acyltransferase activity (GO:0042171)
Species: Mus musculus
Database: miEAA, GO Annotations indirect mature

microRNAs (41):
mmu-miR-10a-5p, mmu-miR-10b-5p, mmu-miR-1195, mmu-miR-1199-5p, mmu-miR-124-3p, mmu-miR-128-3p, mmu-miR-149-5p, mmu-miR-15a-5p, mmu-miR-15b-5p, mmu-miR-16-5p, mmu-miR-1907, mmu-miR-1930-5p, mmu-miR-195a-5p, mmu-miR-24-3p, mmu-miR-26a-5p, mmu-miR-298-5p, mmu-miR-3066-5p, mmu-miR-3082-5p, mmu-miR-3089-5p, mmu-miR-3093-5p, mmu-miR-3102-3p, mmu-miR-3105-5p, mmu-miR-322-5p, mmu-miR-339-5p, mmu-miR-340-5p,
mmu-miR-342-3p, mmu-miR-376c-3p, mmu-miR-377-3p, mmu-miR-425-5p, mmu-miR-453, mmu-miR-466b-3p, mmu-miR-466c-3p, mmu-miR-466h-3p, mmu-miR-466l-3p, mmu-miR-466p-3p, mmu-miR-497a-5p, mmu-miR-665-3p, mmu-miR-706, mmu-miR-709, mmu-miR-804, mmu-miR-876-5p
